Organism: Homo sapiens
Source: Enrichr library GO Biological Process 2026
Set type: genes annotated to a Gene Ontology biological process
Resource: http://www.geneontology.org/

Genes (75):
- ADPRH (ADP-ribosylarginine hydrolase)
- ST3GAL2 (ST3 beta-galactoside alpha-2,3-sialyltransferase 2)
- YES1 (YES proto-oncogene 1, Src family tyrosine kinase)
- FBXO22 (F-box protein 22)
- ST3GAL4 (ST3 beta-galactoside alpha-2,3-sialyltransferase 4)
- SLC25A26 (solute carrier family 25 member 26)
- UBL5 (ubiquitin like 5)
- UBE2S (ubiquitin conjugating enzyme E2 S)
- ST8SIA2 (ST8 alpha-N-acetyl-neuraminide alpha-2,8-sialyltransferase 2)
- UBE2I (ubiquitin conjugating enzyme E2 I)
- ST8SIA4 (ST8 alpha-N-acetyl-neuraminide alpha-2,8-sialyltransferase 4)
- CHRM3 (cholinergic receptor muscarinic 3)
- ARAF (A-Raf proto-oncogene, serine/threonine kinase)
- LOXL2 (lysyl oxidase like 2)
- STK38 (serine/threonine kinase 38)
- ST3GAL1 (ST3 beta-galactoside alpha-2,3-sialyltransferase 1)
- RPN2 (ribophorin II)
- TGM5 (transglutaminase 5)
- B4GALT7 (beta-1,4-galactosyltransferase 7)
- UBE2M (ubiquitin conjugating enzyme E2 M)
- CDK5RAP1 (CDK5RAP1 mitochondrial tRNA methylthiotransferase)
- ST6GAL1 (ST6 beta-galactoside alpha-2,6-sialyltransferase 1)
- UBE2D3 (ubiquitin conjugating enzyme E2 D3)
- RABGGTA (Rab geranylgeranyltransferase subunit alpha)
- ABL2 (ABL proto-oncogene 2, non-receptor tyrosine kinase)
- MCRS1 (microspherule protein 1)
- AKT2 (AKT serine/threonine kinase 2)
- NTAQ1 (N-terminal glutamine amidase 1)
- UBL4A (ubiquitin like 4A)
- C20orf173 (chromosome 20 open reading frame 173)
- FBXO2 (F-box protein 2)
- ST6GAL2 (ST6 beta-galactoside alpha-2,6-sialyltransferase 2)
- CSNK1G3 (casein kinase 1 gamma 3)
- UBE2D2 (ubiquitin conjugating enzyme E2 D2)
- TGM1 (transglutaminase 1)
- PHEX (phosphate regulating endopeptidase X-linked)
- PLAT (plasminogen activator, tissue type)
- UBE2L6 (ubiquitin conjugating enzyme E2 L6)
- MANBA (mannosidase beta)
- SEPHS1 (selenophosphate synthetase 1)
- LIPT1 (lipoyltransferase 1)
- FBXL2 (F-box and leucine rich repeat protein 2)
- LCMT1 (leucine carboxyl methyltransferase 1)
- PRKDC (protein kinase, DNA-activated, catalytic subunit)
- MMP15 (matrix metallopeptidase 15)
- RABGGTB (Rab geranylgeranyltransferase subunit beta)
- ABL1 (ABL proto-oncogene 1, non-receptor tyrosine kinase)
- BAP1 (BRCA1 associated deubiquitinase 1)
- FBXW2 (F-box and WD repeat domain containing 2)
- HHAT (hedgehog acyltransferase)
- NAGPA (N-acetylglucosamine-1-phosphodiester alpha-N-acetylglucosaminidase)
- PHKA2 (phosphorylase kinase regulatory subunit alpha 2)
- UBE2L3 (ubiquitin conjugating enzyme E2 L3)
- PADI4 (peptidyl arginine deiminase 4)
- USP25 (ubiquitin specific peptidase 25)
- USP6 (ubiquitin specific peptidase 6)
- UBA3 (ubiquitin like modifier activating enzyme 3)
- PARN (poly(A)-specific ribonuclease)
- SERP1 (stress associated endoplasmic reticulum protein 1)
- CDKL3 (cyclin dependent kinase like 3)
- QPCT (glutaminyl-peptide cyclotransferase)
- NEDD8 (NEDD8 ubiquitin like modifier)
- CPE (carboxypeptidase E)
- PARP4 (poly(ADP-ribose) polymerase family member 4)
- MSRA (methionine sulfoxide reductase A)
- PARP1 (poly(ADP-ribose) polymerase 1)
- SLC35A1 (solute carrier family 35 member A1)
- GGCX (gamma-glutamyl carboxylase)
- LOX (lysyl oxidase)
- CDC34 (cell division cycle 34, ubiquitin conjugating enzyme)
- PPP4R2 (protein phosphatase 4 regulatory subunit 2)
- UBA52 (ubiquitin A-52 residue ribosomal protein fusion product 1)
- ST8SIA3 (ST8 alpha-N-acetyl-neuraminide alpha-2,8-sialyltransferase 3)
- DUSP12 (dual specificity phosphatase 12)
- TGM3 (transglutaminase 3)

Set: Macromolecule Modification (GO:0043412)
